Relations of Homo sapiens AGPAT4 in curated interaction databases, through Pathway Commons

AGPAT4 interacts with AQP12B (IntAct/BioGRID) [PMID 32296183]; AQP6 (IntAct/BioGRID) [PMID 32296183]; ATP13A3 (BioGRID) [PMID 33961781]; C3AR1 (IntAct/BioGRID) [PMID 28514442, 33961781]; CACNG1 (BioGRID) [PMID 33961781]; CCNF (BioGRID) [PMID 36114006]; CLEC2D (BioGRID) [PMID 33961781]; CMTM5 (BioGRID) [PMID 33961781]; CNR2 (IntAct/BioGRID) [PMID 32296183]; CREB3L1 (IntAct/BioGRID) [PMID 32296183]; CRK (IntAct) [PMID 17474147]; CXCR4 (BioGRID) [PMID 33961781]; CYB5A (IntAct/BioGRID) [PMID 28514442, 33961781]; ERGIC3 (IntAct/BioGRID) [PMID 32296183]; FCGR2A (IntAct/BioGRID) [PMID 32296183]; FCRL3 (IntAct/BioGRID) [PMID 32296183]; FFAR2 (IntAct/BioGRID) [PMID 32296183]; GCGR (BioGRID) [PMID 33961781]; GPR101 (IntAct/BioGRID) [PMID 32296183]; GRPR (BioGRID) [PMID 33961781]; HSD17B11 (IntAct/BioGRID) [PMID 32296183]; HSD17B13 (IntAct/BioGRID) [PMID 32296183]; IFITM3 (BioGRID) [PMID 34709727]; IGHM (BioGRID) [PMID 33961781]; JAGN1 (IntAct/BioGRID) [PMID 32296183].
AGPAT4 interacts with LDLRAD1 (BioGRID) [PMID 33961781]; LEPROTL1 (IntAct/BioGRID) [PMID 32296183]; LEUTX (IntAct/BioGRID) [PMID 32296183]; LPAR1 (BioGRID) [PMID 33961781]; LRRC25 (IntAct/BioGRID) [PMID 32296183]; MFF (IntAct/BioGRID) [PMID 32296183]; MFSD14B (IntAct/BioGRID) [PMID 32296183]; MGST3 (IntAct/BioGRID) [PMID 32296183]; NIPAL1 (BioGRID) [PMID 33961781]; NMRAL1 (BioGRID) [PMID 31796584]; OPALIN (BioGRID) [PMID 33961781]; OR1D4 (BioGRID) [PMID 33961781]; POMK (IntAct/BioGRID) [PMID 32707033]; RAMP3 (BioGRID) [PMID 33961781]; REEP4 (IntAct/BioGRID) [PMID 32296183]; REEP5 (BioGRID) [PMID 33961781]; REL (IntAct/BioGRID) [PMID 25416956]; RETREG3 (IntAct/BioGRID) [PMID 32296183]; RIGI (BioGRID) [PMID 32513696]; SCN3B (IntAct/BioGRID) [PMID 32296183]; SCN4A (BioGRID) [PMID 33961781]; SEC62 (BioGRID) [PMID 33961781]; SH2D3C (IntAct/BioGRID) [PMID 31980649]; SLC22A4 (BioGRID) [PMID 33961781]; SLC35C2 (IntAct/BioGRID) [PMID 32296183].
AGPAT4 interacts with SLC39A4 (BioGRID) [PMID 26186194]; SLC7A1 (IntAct/BioGRID) [PMID 28514442, 33961781]; SLC7A8 (IntAct/BioGRID) [PMID 32296183]; SPACA1 (IntAct/BioGRID) [PMID 32296183]; TMEM14B (IntAct/BioGRID) [PMID 32296183]; TMEM31 (BioGRID) [PMID 32296183]; TMX2 (IntAct/BioGRID) [PMID 32296183]; TRIM67 (BioGRID) [PMID 36215168]; TSPAN10 (BioGRID) [PMID 33961781]; TSPAN15 (BioGRID) [PMID 33961781]; TSPAN17 (BioGRID) [PMID 26186194]; TSPAN5 (BioGRID) [PMID 26186194, 33961781]; TSPAN8 (BioGRID) [PMID 33961781]; TTYH1 (BioGRID) [PMID 33961781]; UNC93B1 (IntAct/BioGRID) [PMID 30833792]; VIPR1 (IntAct/BioGRID) [PMID 28514442, 33961781]; VIPR2 (IntAct/BioGRID) [PMID 28514442, 33961781].